# ketone body catabolic process

Organism: Bos taurus
Source: Gene Ontology annotations
Aspect: biological process
Evidence codes: IEA electronic annotation; ISS sequence or structural similarity

The chemical reactions and pathways resulting in the breakdown of ketone bodies, any one of the three substances: acetoacetate, D-3-hydroxybutyrate (beta-hydroxybutyrate) or acetone. Ketone bodies can be used as an energy source as an alternative to glucose. Utilization of ketone bodies in peripheral tissues involves conversion of acetoacetate to acetoacetyl-CoA, which is then converted to two molecules of acetyl-CoA.

Genes annotated directly (3):
- ADHFE1 (alcohol dehydrogenase iron containing 1): involved in, ISS; IEA
- OXCT1 (3-oxoacid CoA-transferase 1): involved in, IEA
- ACAT1 (acetyl-CoA acetyltransferase 1): involved in, IEA

Identifier: GO:0046952
Synonyms: ketolysis; ketone body breakdown; ketone body catabolism; ketone body degradation; utilization of ketone bodies
Parent terms: is a small molecule catabolic process; is a fatty acid derivative catabolic process
